Organism: Mus musculus
Source: Gene Ontology annotations
Aspect: molecular function
Evidence codes: IBA biological aspect of ancestor; IDA direct assay; IEA electronic annotation; IMP mutant phenotype; ISO sequence orthology; ISS sequence or structural similarity

Genes annotated directly (11):
- Pitpnc1: enables, ISO
- Esyt1 (extended synaptotagmin-like protein 1): enables, ISS; IEA; ISO
- Vps13a (vacuolar protein sorting 13A): enables, IBA
- Abca1 (ATP-binding cassette, sub-family A member 1): enables, IDA PMID:15520449; IMP (occurs in peritoneal macrophage) PMID:15520449; IEA; ISO
- Vps13c (vacuolar protein sorting 13C): enables, IBA
- Pitpnm1: enables, IEA; ISO
- Pltp: enables, IDA PMID:7615508; IDA PMID:7654777; IEA; ISO
- Abca7 (ATP-binding cassette, sub-family A member 7): enables, IDA PMID:15520449; IEA; ISO
- Pitpnb: enables, ISO
- Vat1 (vesicle amine transport 1): enables, IEA; ISO
- Mttp: enables, IDA PMID:33168624; IEA

Further genes annotated to more specific terms (23):
- Abca3 (ATP-binding cassette, sub-family A member 3)
- Bltp1
- Cptp
- Gltp
- Gltpd2
- Nme4 (NME/NM23 nucleoside diphosphate kinase 4)
- Osbp (oxysterol binding protein)
- Osbpl10 (oxysterol binding protein-like 10)
- Osbpl11 (oxysterol binding protein-like 11)
- Osbpl5 (oxysterol binding protein-like 5)
- Osbpl6 (oxysterol binding protein-like 6)
- Osbpl8 (oxysterol binding protein-like 8)
- Osbpl9 (oxysterol binding protein-like 9)
- Pitpna
- Plekha8 (pleckstrin homology domain containing A8)
- Prelid1 (PRELI domain containing 1)
- Prelid2 (PRELI domain containing 2)
- Prelid3a (PRELI domain containing 3A)
- Prelid3b (PRELI domain containing 3B)
- Scp2 (sterol carrier protein 2, liver)
- Stard7
- Tmem63b (transmembrane protein 63b)
- Triap1 (TP53 regulated inhibitor of apoptosis 1)

GO term: phospholipid transfer activity
Removes a phospholipid from a membrane or a monolayer lipid particle, transports it through the aqueous phase while protected in a hydrophobic pocket, and brings it to an acceptor membrane or lipid particle.
Identifier: GO:0120014
Synonyms: phospholipid carrier activity
Parent terms: is a lipid transfer activity
Child terms with annotated genes: phosphatidylcholine transfer activity (8); sphingomyelin transfer activity (3); phosphatidylglycerol transfer activity (2); phosphatidylserine transfer activity (7); phosphatidylinositol-4-phosphate-cholesterol exchange activity (1); ceramide 1-phosphate transfer activity (5); phosphatidylethanolamine transfer activity (4); phosphatidic acid transfer activity (7)
